GO term: mRNA dihydrouridine synthase activity
Species: Saccharomyces cerevisiae S288C
Database: Gene Ontology annotations
Description: Catalysis of the reaction: mRNA-uracil + NAD(P)+ = mRNA-dihydrouridine + NAD(P)H+ + H+.
Identifier: GO:0106414
Parent terms: is a RNA dihydrouridine synthase activity
Aspect: molecular function
Evidence codes: IEA electronic annotation; ISS sequence or structural similarity

Genes annotated directly: enables, ISS; IEA (4):
- DUS4 (tRNA dihydrouridine synthase)
- DUS3 (tRNA dihydrouridine synthase DUS3)
- SMM1 (tRNA-dihydrouridine(20) synthase (NAD(+)))
- DUS1 (tRNA dihydrouridine synthase)
